Organism: Mus musculus
Source: Gene Ontology annotations
Aspect: biological process
Evidence codes: IGI genetic interaction; IMP mutant phenotype

Genes annotated directly (3):
- Axl (AXL receptor tyrosine kinase): acts upstream of or within, IGI with Tyro3 (occurs in forebrain; results in movement of CNS neuron (sensu Vertebrata)) PMID:18787040
- Emx2 (empty spiracles homeobox 2): acts upstream of or within, IMP (occurs in forebrain; results in movement of CNS neuron (sensu Vertebrata)) PMID:10729342
- Tyro3 (TYRO3 protein tyrosine kinase 3): acts upstream of or within, IGI with Axl (occurs in forebrain; results in movement of CNS neuron (sensu Vertebrata)) PMID:18787040

Further genes annotated to more specific terms (74):
- Dcx (doublecortin)
- Lrp6 (low density lipoprotein receptor-related protein 6)
- Sun2 (Sad1 and UNC84 domain containing 2)
- Foxg1 (forkhead box G1)
- Gli3 (GLI-Kruppel family member GLI3)
- Ndel1 (nudE neurodevelopment protein 1 like 1)
- Lrp8 (low density lipoprotein receptor-related protein 8, apolipoprotein e receptor)
- Egfr (epidermal growth factor receptor)
- Robo1 (roundabout guidance receptor 1)
- Cxcr4 (C-X-C motif chemokine receptor 4)
- Cdk5 (cyclin dependent kinase 5)
- Nrg1 (neuregulin 1)
- Cntn2 (contactin 2)
- Ctnnb1 (catenin beta 1)
- Cdk5r2 (cyclin dependent kinase 5, regulatory subunit 2)
- Cx3cr1 (C-X3-C motif chemokine receptor 1)
- Nr2e1 (nuclear receptor subfamily 2, group E, member 1)
- Adat3 (adenosine deaminase, tRNA-specific 3)
- Rtn4 (reticulon 4)
- Srgap2 (SLIT-ROBO Rho GTPase activating protein 2)
- Psen1 (presenilin 1)
- Fezf2 (Fez family zinc finger 2)
- Mdga1 (MAM domain containing glycosylphosphatidylinositol anchor 1)
- Disc1 (disrupted in schizophrenia 1)
- Arl13b (ADP-ribosylation factor-like 13B)
- Pofut3 (protein O-fucosyltransferase 3)
- Nkx2-1 (NK2 homeobox 1)
- P2ry12 (purinergic receptor P2Y, G-protein coupled 12)
- Slit1 (slit guidance ligand 1)
- Col3a1 (collagen, type III, alpha 1)
- Cul5 (cullin 5)
- Mboat7 (membrane bound O-acyltransferase domain containing 7)
- Nrg3 (neuregulin 3)
- Slit2 (slit guidance ligand 2)
- Adat2 (adenosine deaminase, tRNA-specific 2)
- Fgf13 (fibroblast growth factor 13)
- Pou3f3 (POU domain, class 3, transcription factor 3)
- Pou3f2 (POU domain, class 3, transcription factor 2)
- Htr6 (5-hydroxytryptamine (serotonin) receptor 6)
- Drd1 (dopamine receptor D1)
- Socs7 (suppressor of cytokine signaling 7)
- Fgfr1 (fibroblast growth factor receptor 1)
- Reln (reelin)
- Dixdc1 (DIX domain containing 1)
- Lrrk2 (leucine-rich repeat kinase 2)
- Lhx6 (LIM homeobox protein 6)
- Lamb1 (laminin B1)
- Zmiz1 (zinc finger, MIZ-type containing 1)
- Pafah1b1 (platelet-activating factor acetylhydrolase, isoform 1b, subunit 1)
- Pex5 (peroxisomal biogenesis factor 5)
- Ogdh (oxoglutarate (alpha-ketoglutarate) dehydrogenase (lipoamide))
- Drd2 (dopamine receptor D2)
- Dab1 (disabled 1)
- Fbxo45 (F-box protein 45)
- Ccdc141 (coiled-coil domain containing 141)
- Srf (serum response factor)
- Slc32a1 (solute carrier family 32 (GABA vesicular transporter), member 1)
- Ulk4 (unc-51-like kinase 4)
- Wdr47 (WD repeat domain 47)
- Dab2ip (disabled 2 interacting protein)
- Foxb1 (forkhead box B1)
- Rhoa (ras homolog family member A)
- Pex13 (peroxisomal biogenesis factor 13)
- Cdk5r1 (cyclin dependent kinase 5, regulatory subunit 1)
- Adgrg1 (adhesion G protein-coupled receptor G1)
- Sun1 (Sad1 and UNC84 domain containing 1)
- Efhc1 (EF-hand domain (C-terminal) containing 1)
- Tnr (tenascin R)
- Bmerb1 (bMERB domain containing 1)
- Cxcl12 (C-X-C motif chemokine ligand 12)
- Rnf7 (ring finger protein 7)
- Rac1 (Rac family small GTPase 1)
- Arx (aristaless related homeobox)
- Syne2 (spectrin repeat containing, nuclear envelope 2)

GO term: forebrain cell migration
The orderly movement of a cell from one site to another at least one of which is located in the forebrain.
Identifier: GO:0021885
Parent terms: is a cell migration; part of forebrain development
Child terms with annotated genes: telencephalon cell migration (74); cell migration in diencephalon (1)
